GOBP_SMOOTHENED_SIGNALING_PATHWAY
Homo sapiens, MSigDB 2026.2.Hs, GO biological process

smoothened signaling pathway

Exact source: GO:0007224

Members (119):
ACTRT1, ARL13B, ARMC9, ARRB1, ARRB2, B9D1, BOC, BTRC, CC2D2A, CCDC66, CDK1, CDON, CHRD, CIBAR1, CREBBP, CYP27A1, DCDC2, DHH, DISP1, DISP2, DISP3, DLG5, DRC4, DYRK2, EFCAB7,
EVC, EVC2, FBXL17, FGFR2, FUZ, GAS1, GLI1, GLI2, GLI3, GLIS2, GPC2, GPC3, GPR161, GRK2, GSK3B, HERC4, HES5, HHAT, HHIP, HIPK1, HIPK2, HSD11B2, IFT122, IFT172, IFT25,
IFT27, IFT56, IFT81, IHH, INTU, ISL1, KCTD1, KCTD21, KCTD6, KIAA0586, KIF3A, KIF7, MAP3K10, MAPK1, MEGF8, MGRN1, MOSMO, NCOA2, NOG, OTX2, PDCL, PDX1, PKD2L1, POR, PRKACA,
PRKAR1A, PRKCD, PTCH1, PTCH2, PTCHD1, RAB23, RAB34, RACK1, RBX1, RORA, SCUBE1, SCUBE2, SCUBE3, SEPTIN2, SETD7, SFRP1, SHH, SMO, SMURF1, SMURF2, STIL, STK36, SUFU, TCTN2, TCTN3,
TEDC1, TEDC2, TMEM17, TMEM216, TMEM231, TTBK2, TTC23, TUBA1A, TUBD1, TULP3, TXNDC15, UBR5, UCHL5, ULK3, ULK4, VCP, WDR11, ZIC1, ZIC3
